GBX1
Homo sapiens, Harmonizome dataset JASPAR Predicted Human Transcription Factor Targets 2025

Link: https://ncbi.nlm.nih.gov/gene/2636
Set type: transcription factor
Association: target gene-transcription factor associations predicted using known transcription factor binding site motifs
Measurement: association by computational motif search

Genes (1885):
AKAP17A, H4C15, H3C7, CST8, OR8H2, PRR23D2, OR2L5, OR4K17, OPN1MW3, EVI5, PP2D1, SLC38A1, CD200R1, YY2, ZRANB1, OMD, SLC13A1, GYPE, ZNF117, ERV3-1, ZFAND2B, ITGA10, TAAR8, TUSC3, DDI2,
FCRLB, MSR1, MMP12, CCDC172, OR4K5, VWA2, OR4Q3, KLRF1, TMEM17, KIF2B, API5, IGSF5, HTR3E, DOT1L, OR8H3, OR9K2, KIAA0408, OR10K1, ETFRF1, SLC5A12, PRPSAP2, OR4K14, IQCJ, SLC25A46, EPYC,
OR5T3, CREB5, CLRN3, PCDHGA9, DMAC1, OR6C6, SCN3A, GLMN, LURAP1L, RNASE9, OR5D18, HEPACAM2, OR6C3, TMPRSS11B, PCDHGA10, COPS2, LIPI, GPR141, DUSP28, UBA3, CUBN, DTHD1, CYP7A1, ELMOD1, HECA,
HYAL4, DEFB130A, DNAI7, CTR9, OR4N2, OR52A1, MEF2C, RNLS, TRAFD1, CPA5, PDK4, OR2G6, GNAO1, PDE8B, ASB11, ENTHD1, OR8U1, SPRYD4, CD163, TMED7-TICAM2, ZNF596, ZC3HAV1, STX19, OR10K2, MYH15,
SLCO1B3, BUB1B-PAK6, POSTN, RGS1, NIPSNAP3A, ZNF728, TSPAN19, LRRIQ1, GOLGA8N, TRIM49D2, MAGOHB, RRH, MIPEP, OR5L2, FABP2, CRB1, GABRA1, AGR3, RFPL4AL1, OR5K3, GPR21, COL14A1, MALRD1, CD200R1L, ZNF417,
OR4L1, DLC1, SCPPPQ1, COL28A1, PTPRQ, SLCO1B1, SNX24, SCHIP1, ABCA10, ARHGEF26, PCDHA6, EIF4EBP2, PCDHB14, GSTA5, PCYOX1, IL5, PCDHA11, PRR27, OR2L2, DCAF8L2, OR8J3, ANO5, CFI, CYLC2, ARTN,
SNCAIP, RGS18, SLC26A3, OR8G1, PCDHA3, DEFB112, AKR1C1, SUCNR1, KLRC2, H2BC4, TMEM212, PFDN4, CDH19, ZMPSTE24, PSMA7, TSPAN6, SLC15A5, MRPL48, PITRM1, DDX60L, OR2L13, WDR76, MFAP1, FNDC7, LRRC69,
ZNF519, SRI, FGF12, GOLGA1, FAABTP, ETNK1, SOSTDC1, ADH7, ZNF681, UBN2, KRTAP22-2, OR10AG1, SMARCAD1, ETFBKMT, OR5AR1, CPNE2, LHX8, ABCB1, OR13G1, GMNC, CXXC4, OCLN, OR10A3, PSKH2, OR4S2,
MYH1, OR4C6, RBM33-DT, TNPO1, CATSPERB, SZT2, MED8, FABP9, LEKR1, PFKM, VLDLR, ACSS3, OR6N1, SPATA9, CAPN7, FYCO1, OR5M3, OR5I1, EHHADH, TRPM8, ASB4, OR4K2, PM20D2, RFPL4A, TRIP4,
PCLAF, DTD1, LRRN3, IFNE, ASB14, PLN, ATP12A, NAPG, TRAPPC3L, TMPRSS11F, VPS72, ADAM20, CSGALNACT2, WDR41, DEFB130B, GABRG1, CERKL, CTAGE8, MANEA, CCDC152, STRADB, OR52N4, OTP, DEFB105A, IL15,
KCTD6, CEACAM21, COBLL1, OR8K1, SPATA6L, CENPF, S1PR1, PMEL, AFF1, FMO4, IGSF23, LACTB2, SNX2, RAP1B, PTHLH, DSCAM, CCR8, EYS, XPOT, OR2A14, DEFB119, SNRPN, GFRA1, RNF125, HSFY1,
CR2, PCDHB12, TMPRSS11A, FASLG, OTOL1, DCBLD1, IL31RA, ICE1, NECTIN3, CEP290, TMEM156, TECTB, MYPN, SPINT4, OR4N4, CCR2, OR11H7, GTPBP1, GLRX2, GYS2, OR5AL1, GRWD1, CYSLTR1, UGT3A1, ZNF620,
ZNF619, MOCS2, LIX1, GPHRA, FPR1, ABCA6, TRIM51G, RBMXL2, GALNTL6, GNAT3, ROS1, MYH4, DYNC2H1, PCDHB15, DPYD, CXCL8, SACK1B, LRIT3, CYLC1, CFHR3, AP1AR, ADAM28, PPIP5K2, GIN1, CABLES1,
RXFP2, FIBIN, OR51F1, OR2T33, UTS2, OR4N5, CPAMD8, OSTN, MAGEB17, DORIP1, LECT2, RADX, AICDA, GYPB, LRRC37A3, MYH8, ZPBP, SHOC2, MGAT4C, SWT1, PIK3C2G, RIC8B, TRAK2, LGALS3, ANKEF1,
CRISP3, CCDC38, OR4F15, COG3, OR13C5, OR4C11, OR5T2, NREP, LRRC70, ZMAT4, ZBBX, SALL4, OR8S1, CMKLR2, SMTN, LGALS9C, TAS2R10, FAM47E-STBD1, ANKUB1, CHGA, GRIA1, OR5L1, HLA-DQB2, CRYGS, BAZ1A,
NME9, TRIM64, MS4A1, HESX1, TBL1X, LUZP2, AGBL5, DLX1, OR6Y1, CDKL4, IGSF6, ZNF784, UFM1, MTR, EED, SAYSD1, RNF133, OR4F17, INVS, CLCN5, DEFB114, IMMP1L, NKAPD1, ZFP37, VANGL2,
PMF1-BGLAP, NDNF, CCNG1, ZNF737, WFDC11, NUDT19, TVP23C-CDRT4, GJE1, TAX1BP1, PCDHGA3, OR9Q2, CACNG8, GPA33, CRYAB, PEX7, SSU72L6, FGL1, OR4M2B, HLA-DMB, GPRC6A, OR2L3, PRKG2, AP5M1, ILDR2, MAEL,
TYRO3, SLC11A2, FLACC1, UGT1A5, FCGR1A, TFEC, KRTAP21-2, PRKCH, KRTAP4-4, PTPRC, PAG1, DYRK1A, FCER1A, BRINP2, DLAT, RIPOR1, KLB, NDEL1, C6orf89, KLHL41, RASSF6, PM20D1, OR1Q1, DEFB107B, LYG2,
AGXT, OR10G8, SPTA1, EIF4H, GCG, SPRR2E, ITGAV, GNL3, RRAGB, FRMPD4, ALG10B, TMEM225B, CNTNAP2, ALG13, H4C7, CCDC54, OR2T10, ANO3, FAM204A, DEFB110, HTN3, ZNF670, TM4SF4, SELENOI, OR56B2,
FOXC2, LYRM7, TMEM126A, ERMP1, KRTAP2-2, DMAP1, VCX3B, HECTD2, FAM240B, KRT24, GPR52, ITFG1, BCAP29, ABCA9, SETD1B, DDIAS, RTL8C, ZFHX4, MACC1, HTR3B, RTTN, GRID2, ERCC1, TMEM176B, SUGCT,
PLCL2, ANGPTL3, CMC2, PALMD, TPBG, MSRB3, THEM4, OR6M1, OSBPL9, DCN, DCTN6, GLYATL3, GIMAP2, ANKRD44, ERC2, PLXNA4, SULT1E1, TMPRSS4, GOLGA8T, GOLGA8H, GOLGA8J, L3MBTL1, NFATC4, NPVF, DUXB,
CYTIP, POU2F1, THSD1, DTNA, LRRC19, OR5D16, PCDHB3, KRT222, THADA, NDUFA8, OOSP1, SEC11C, ANKRD30B, HTR4, IL9, ZNF124, RPTN, TMEM209, ALAS2, PXDNL, CD1E, ZNF585A, CSNK2A2IP, TRIM6-TRIM34, CRISP2,
C3AR1, FAM240A, ABRACL, OPN5, CASP4, PCDHGA7, NOX3, TRPS1, CTNNB1, FUNDC2, PCDHGA12, MRPS30, DCD, TAS2R9, PGC, PLCL1, MRPL58, XIRP2, CCDC7, OR2T12, CD83, CRY2, OR2T8, OR4N4C, OR10Z1,
SLC9A4, RSPH14, INSL5, TAS2R39, SLAMF7, SMC4, PI3, KRTAP15-1, SIN3A, CDC73, IDO2, TRPC1, OR5K2, GRAMD2B, TCEANC, COPS3, BLK, IQCF1, TOX4, OR2J3, ASB15, PLA1A, CLDN12, OR8D1, SUPT20HL1,
KRTAP19-4, OR8B12, APOH, PLGLB1, HAO1, TRIM48, OR8I2, ZFP30, UBE2E3, IL36RN, ZNF292, ZCCHC13, OR6C68, STRIT1, PCDHGB3, ATXN7L3B, ESM1, KCNJ2, OR6C2, TRIM74, GEMIN8, NNT, CADPS2, GLIPR1L2, CDC14A,
SIDT1, VPS26A, NBPF19, XKR9, KLHL15, POC5, LDHB, SLCO1B3-SLCO1B7, MORC1, DMXL1, TUBB6, TIPARP, SLF1, TRIML2, NEUROD1, MPP2, RBM14-RBM4, SLITRK1, SMIM30, KLRK1, KDM2B, TEKT3, ACOT1, SLC9A9, TRIM39,
MC2R, RNASE3, RNASE2, IGBP1, SPIRE2, SLC16A7, H2AC11, RFTN2, KRTAP4-9, TRIM13, PTPN22, CTSS, CEPT1, DRAM2, NPIPB11, NEO1, CENPW, CD163L1, TUBD1, TMEM244, SHROOM3, HAO2, PCDHGB7, OR2A25, COX7A2L,
SPTAN1, DCTN3, MSANTD3, MAB21L2, FIGN, ZNF677, PAPOLG, OR1A2, TMPRSS11E, PKD2L2, CTLA4, SPINK13, A1CF, YAP1, CYLD, NOX1, GLIPR1L1, IMPG2, DEPTOR, USP43, OR51T1, DNAJC12, INPP4A, PRAMEF26, SLMAP,
AASDHPPT, CNGB3, PNKD, CXCL13, FMN2, AGAP4, BTNL2, TRPC6, RBM27, POLR3B, TBK1, OR14L1, MANBAL, MGA, EPGN, PCED1B, CLCA4, OR52J3, IL20RB, RFK, TTC12, SCG2, TENT2, SPDYE8, TDRD15,
CARD18, OR13D1, SMR3B, NXPE1, EXOSC10, TNFSF15, RALGAPB, TMC1, BNIP3L, TARP, CT83, FOLR2, CLEC2D, ZIM3, GAR1, SERTAD4, ZNF280A, FKTN, VDAC3, OR4C45, RBBP6, SNX7, NPFFR2, ROBO2, CDK7,
IMPG1, GLIS3, OR2A1, OR6F1, OR5P3, OR4P4, HEPH, TEK, FSIP2, OR4Q2, ZC3H12D, MYH10, ZNF91, ZNF99, IL12RB2, LYPLAL1, P2RY12, CXCL10, BRIP1, CDADC1, IQCJ-SCHIP1, SPMIP7, EFCAB5, OR6C76, PLA2G4A,
DNAL1, VEGFD, NTS, OR4K15, UTP20, BPNT1, OR5D14, NLRP4, SULT1C4, TAS2R40, CCR6, EBAG9, VN1R5, JADE3, PLAUR, LBX1, NCK2, STX8, CFAP52, NME4, STX11, TM4SF20, ARL14EPL, PSKH1, ELMOD2,
ZC2HC1B, YJU2B, IGIP, MROH9, ZNF821, OAS1, OR4D1, ABHD5, ZNF614, OR4C15, SREK1, RNF220, MAGEB10, RAD51B, PDCD2, ISCU, PHOX2B, OR13C2, EPHA3, HNRNPA3, OR51B6, EYA4, PARP15, GRHL2, ARHGEF18,
JCHAIN, CLVS2, SLC22A9, OR6C74, RPL11, SNAI2, SCML4, DEFB113, PCCB, OR6N2, ARL8B, NELL2, SLC39A12, RFC3, CNTF, ZBED6, ZC3H11A, OR5W2, COPS5, TGFBR1, SCO1, TDRKH, SAMD9L, SPRY1, OR10G3,
WDCP, DUSP12, IL38, CHCHD2, CSN1S1, MINDY2, REPIN1, CHD1L, SEMA4B, SLC22A7, ZNF664, TUT7, PRSS56, ZCCHC8, MPV17L, SLC24A4, LRRTM3, PRPS1L1, RMDN2, GUCY2D, UGT1A3, UGT1A4, LY86, OVCH2, CHRFAM7A,
PPP1R36, LDB2, TAAR9, IFNAR1, RNASEL, DBR1, BDNF, GNG11, WFDC10A, UNCX, CLPSL1, OR10G7, SERPINC1, FAM216B, TBR1, IFI35, FKBP14, CASP1, COL4A6, COL4A5, OR2AE1, TMPRSS3, BMP10, APBB2, ITPRID1,
OR9G9, GSTA1, GSTA2, CHURC1-FNTB, APBB1IP, PTP4A1, CETN3, METTL2B, SLC35G1, PIN4, CDC42EP3, POLR3F, SPINK14, GZMH, GPR87, FETUB, PPP1R9B, RB1CC1, SLC2A2, SEPTIN14, RHOF, TSPAN13, COL5A2, GMNN, OR5H6,
LPAR4, LIPK, IQCB1, NUDCD1, KPNA2, TAS2R7, POP5, STATH, PAGE5, PSMC2, AGPAT4, GET1, CPA4, KRT23, PIH1D2, RARS1, STARD3NL, OR2AP1, MFN1, MAPRE2, TMEM63B, SCARB1, KLRC1, CXCL11, GALNT17,
SMU1, HMSD, NEBL, ABCB5, MS4A4E, LDHD, ROCK2, PREX2, NPAT, LCOR, MYOM2, NME5, IFI44L, MEP1A, RARS2, ORC3, VDAC2, YPEL2, CCDC196, FOXN3, ZFP69, CMTR1, PCDHB6, OR2J1, MTMR9,
SYK, STS, CAPZA2, OAZ3, PUS3, MYRFL, SEC23B, MRPL9, OR5M1, TNFAIP3, REXO2, CLDN14, TMEM218, MYOT, FANCC, SCYL2, CLEC17A, MAGT1, AKAP1, BRD3OS, FBXO38, HSD3B2, ZNF674, WASF2, SPATA13,
EMB, FSTL5, HRNR, ECM2, IL17RD, GJA9, CYRIA, OR2M3, SLITRK5, TNKS, OXSM, MEST, LPGAT1, TRDN, OR1L4, ANGPT2, DNASE2B, CTNNBL1, A4GNT, ZNF410, CNOT2, UPK1B, SYNM, FAM47B, COL10A1,
SRD5A3, PSMB1, POLN, JAK2, ZNF708, THEMIS, HAUS3, CD40LG, DMRTB1, CTNNA3, APPL1, CEP41, EPC2, ARID1B, MRPL50, SOCS4, SLC25A27, TSHZ1, OR1L6, CCDC18, CYP39A1, TCP11X2, ZNF536, GJA8, OR7C2,
SLC38A9, CHIC1, EHF, TTC36, POLM, ELK4, ADAD1, CLTC, CASP10, RPL4, HDAC1, ACAD10, MTFP1, CTIF, ZNF879, NUBP2, SLC35F4, TRIM42, COL4A2, FTCDNL1, HFE, RAVER2, CA1, SLC16A9, RSPH4A,
SMNDC1, EXOSC2, OR6C65, POLR1B, OR1C1, ZSCAN30, DLGAP5, ITGA1, PELO, DIRAS3, KIAA1586, CENPVL1, PCDH10, OR10R2, OR13A1, RBMX, UQCRHL, SLC18A1, PSMA4, OR14J1, PCDHA10, OR9I1, PCGF6, NKAPL, APOOL,
DNM3, TRPA1, RIPPLY2, C8B, BMPER, ALMS1, GULP1, CLEC7A, FLG2, MPG, TMPRSS11D, S100G, OR2D3, TOR1AIP1, VSIG2, CSDC2, MGST1, SLC10A7, FAM221A, DPP6, TCIM, GLRB, HIGD1B, CHMP6, GFRAL,
TSPAN33, SSR3, ARL2BP, ZNF212, ZNF396, G6PC2, TAS2R16, AIG1, GDA, TMLHE, CCL15, TRIM50, SPATS2L, APOL6, UGT2A2, LMNTD1, FKBP6, LSM6, EFCAB3, HINT3, RBBP5, PIGB, OR4F6, GORAB, PHF3,
KCNJ13, FLAD1, OR8B3, OR2T11, POLR1A, OR5F1, ZNF195, EPB41L1, SQOR, SFTA2, ZBED3, GABRG2, SNX12, DYDC2, RPL37, PLXNC1, ELP4, FANCB, OR6K6, MOSPD2, RTRAF, LINC02610, OR2B2, COQ10B, PTPRZ1,
DNAJB4, ENPP4, ANKS1A, TAF11, TRIM22, IL33, GLYAT, CD2AP, ACY1, ERMN, OR1B1, BPIFC, TM9SF4, JAM3, SLC26A2, LIX1L, GLRX5, CDY1, CDY2A, TLCD4, PPFIBP1, FAM216A, OR51M1, RBL1, CEP164,
PAMR1, PRAMEF12, KIAA0825, OR2B11, SDCBP, FCRL5, OR2T6, SCFD1, MACROH2A1, PLCB1, UFL1, MS4A6E, KCNK2, TAF6, PPP1R10, PLEKHA2, ADH6, ING4, ALDH1B1, SLC38A11, CFC1, OR2T35, SPATA7, NOX5, ARSF,
P2RY1, NSMCE1, NXNL2, OR5K4, RAB9B, ATG12, OR5AS1, TSHR, TCAF1, RASSF8, SPNS1, ANXA3, KCNJ5, CFAP91, AMTN, PRXL2A, MRNIP, OR5D3, DSPP, RPS8, VWA8, PBOV1, STXBP3, LRIF1, TFAP2D,
HYDIN, DPPA4, B3GALT5, WDTC1, SF3B5, APOBEC1, OR9H1, SFRP4, PCBP2, PRODH2, CACYBP, CDK10, TAS2R3, OR2J2, MLANA, ZNF2, NMUR2, CORT, OPN3, PCDHGB2, THAP5, PNPLA8, CDCA7, ITM2B, IPO5,
MS4A3, SPATA31F1, MAT2B, DAPK1, CNDP2, TDO2, ST13, LRGUK, CNGA3, PHF24, ZNF112, LOXL1, YIPF4, BICRAL, OR2F1, FAM47C, OR56B4, KRTAP4-2, TMTC3, CWC27, TAFA4, SCGB2A2, FAM110A, PPARG, SLC48A1,
NBPF4, RERGL, GABRR2, CACNA1D, MON1B, MIURF, VPS13A, CHCHD5, AARD, ADAMTS19, NSRP1, ERGIC2, KDM4D, ATOH1, CWC15, DYNAP, RAB36, SRPK2, FRG2C, KNL1, RAPGEF3, PRKG1, NR2F2, BCS1L, LEUTX,
MARVELD2, TGM5, PCDHA7, TMEM252, SIRT2, WBP11, ZMYM6, TIA1, OR5AU1, ZNF479, PCDHGA2, OR2Z1, ARHGAP24, LOC100996750, KHDC4, OOSP4A, TRIM40, FABP7, CLEC12A, SLC22A14, LRRC4C, FZD2, NANS, CCDC116, MED7,
ATP6V0A1, PDE7B, EDA, ARID2, SGK3, SEZ6, ENAM, SERPINA7, PROC, H3C13, DEFB103B, RTCA, DEFB126, OR7A5, BCAS4, NUP133, ADAMTS13, OR7C1, GRPR, SNTG1, LMO1, FATE1, PPP1R12B, FGFR4, DHDH,
RPS6KB1, DEFB109B, CCDC175, FBXO16, PLEKHF2, OR52P1, GTF2H2C, PRPF18, TMEM74, NAT9, AREG, PBDC1, SLITRK6, SLC22A10, CCDC81, ANKAR, ARHGEF9, GLRX, SAMD9, RB1, CD6, ZCRB1, HMHB1, KITLG, CTSV,
TFAM, GPR137B, VMO1, EVI2B, HLA-B, CD101, ASPN, CCZ1B, OR4K1, MBNL1, KRTAP6-2, PBRM1, BEST3, ABCC10, SGF29, INPP1, POU1F1, CTAGE15, CLK4, OR4D10, GLRA2, RGS21, CRYBG1, MARCHF2, DHRS2,
CPLX4, OR10A7, MACROD2, IL26, IBSP, ZNF789, NOP56, TMPRSS15, XPR1, GALNT3, ACADM, ZEB2, OR6K3, MRPS35, TRPC7, TMEM272, ZNF892, PCDHGA5, CLRN1, KLHL5, GPR15, IL13RA2, BOLL, ACMSD, OR2L8,
RMDN1, ANKFN1, CPNE3, ZACN, IARS1, PRRG4, ITIH2, ACR, COX15, FMO3, STIM1, COMMD5, HTN1, PAFAH1B1, OTOR, AAR2, GALNT18, TLR8, BMP4, CAPN11, RNASE12, GSPT2, VIM, TOGARAM2, FAM153A,
FDCSP, ARPP21, JHY, B3GALT1, PCDHA1, IFT88, CCL18, SGMS2, ZNF770, DEFB134, HERC5, MTG1, SEMA6D, SPAST, ZNF816-ZNF321P, NRXN1, ZNF816, BAG2, HEMK2, FZD6, STAT2, ADAM32, PAK4, GCNT3, CKMT1A,
CKMT1B, TSLIG3B, BROX, PLGLB2, MAGED2, CLEC4A, ACBD7, METTL21C, GPAM, RAB27B, CEP128, FAR1, SULT1C3, CFHR4, RALGPS2, H3-3A, CT55, SKA3, SMIM19, CPNE6, FAM174B, PARL, KCTD3, SH3YL1, MAGEA8,
SP140, BRPF3, DDR1, PPP3R1, USP20, KRTAP20-2, SLC9C2, RAB18, OR8H1, DNAH11, OR52E1, FGF7, NPM1, IL33R, IL18R1, AP1M1, PPIG, GALNT5, IFT22, JAGN1, PCDHGA6, NUP155, ADPRM, PCDHB11, PGBD2,
OR12D2, DNAJC8, PRAMEF14, ADCYAP1, SLC43A3, ZNF608, SLC7A13, RAB33B, KMO, INIP, PCDHA9, SEMA3A, MYC, PLAAT2, RRM1, SERPINB11, ZNF766, MLNR, VN1R1, RANGRF, SLC60A2, MSANTD3-TMEFF1, RNF185, PGAP1, PRPF39,
PKHD1L1, HEXIM2, OR51E2, OR51C1, GPR82, VWA5A, OR2T5, TNMD, SEPSECS, LMO7, CCDC66, ANTXR2, POLR3G, ARID3B, KGD4, NTMT2, KRTAP3-1, IFT43, RFPL4B, ADGRF4, UCN3, OTUD3, KRTAP9-3, ZNF90, SPRR2F,
FSHB, GALNT6, CCDC82, BMERB1, GLB1L3, PCDHGA1, STAMBPL1, DTWD2, ANKRD49, MYO16, NCF2, PCDHB4, HADH, SPRR2A, GBP2, MRE11, SSU72L2, SRBD1, ARL13A, SERPINI2, OR4K13, KLF5, OLR1, TRDMT1, CSTF3,
UBLCP1, MINDY4B, MIA3, EFR3A, CRIPT, RGPD1, PCDHB7, PRKCI, PDE6C, TLR1, TLR6, LRRC41, SEC61A1, NPIPB12, RASSF9, ZBTB33, EXT2, PLAT, ARMCX3, NHSL2, GPR22, ARHGEF7, OR5M11, KBTBD11, LRP12,
SLC16A4, FAM43B, ZNF426, DAB2, KCNMB3, DESI2, ATP10B, MYCN, PDYN, KYAT1, ZNF546, ZBTB35, BMX, CHD7, TNIP3, RIPK4, LRRC17, NAALADL2, KCNH7, LPA, TRIM64C, SUMF2, BFSP1, TIMMDC1, NAA15,
DSTN, ZMYM4, UGT2B10, ST18, NLRP11, MYL1, DSG1, GPSM2, SERTM2, FAM110B, MAGEB16, CYP4X1, RASGRP3, GRB14, DDX60, NEUROD4, PLK4, SENP2, WASF3, NFE2L1, RNF10, OXR1, COPS7A, DEFB116, MATR3,
FPGT-TNNI3K, LAMP5, CYP4A22, KNSTRN, IPCEF1, KCNAB1, CWC22, TMEM268, PLPPR5, ST3GAL6, ZNG1B, USH2A, ACYP1, CYP4B1, HADHB, SACS, TLX3, ABCG2, SUN2, DNAL4, KLHL8, RAB43, GSTM2, SYNPR, NDUFA12,
ZNF217, MRPL47, ACLY, IFIT5, CAPZA1, CLDN10, GCNA, MECP2, IFIT2, ATP23, DPH2, AGR2, TRPC5OS, B3GLCT, SEMG1, FUT5, NDUFAF5, SPACA7, TRIM60, NFIA, NPIPB8, IL18RAP, MYO7B, RHAG, CFAP126,
TXLNA, FAM174A, ANKRD36, TSACC, ZNF160, FANCD2, OR5J2, CENPC, PPP2R1A, PDCD6IP, MAPKAPK2, AGTR2, BBS12, CLVS1, RORA, UPB1, IRAG2, CFAP299, LRRC37A2, OR11H4, HOXC4, MICU2, SELENOP, CATSPERE, ALDH8A1,
TSFM, ANKRD34C, MRPL54, DTX4, TAFA2, SERPINB13, FDXACB1, DYTN, GORASP2, TMCO5A, LRRC39, GRXCR1, PPID, RPS27, RAC2, KRTAP19-3, ZNF3, PIBF1, ZNF18, PRAMEF13, NPM2, APPL2, OR4E2, TGFBR2, DTX3L,
TAF1A, GASK1B, MRPL19, MPHOSPH8, AOC2, MEI4, ACSF3, MAPK4, CT45A8, FAM3C, RNF41, SENP8, HOXA3, KRTAP19-7, DACT1, MMRN1, RTL9, KDM4E, S100Z, SLC34A2, AGFG2, RRP1B, UBR2, TCEAL7, VTA1,
FOXG1, KAT7, ATAD2, UTP15, DGUOK, ID3, WIPF2, OR52E4, ATP6V1C1, SPRR1A, PKIG, SUN5, KRTAP13-3, LCLAT1, MRS2, C8A, VTI1A, CPE, OR2B3, RPL14, GPNMB, C1QTNF1, HABP2, OR52K2, NAP1L2,
PCDHB1, GPC3, SLC2A11, PAPPA2, VXN, EPCIP, TRIM49, UNC13B, SERPINA10, NXT2, HMGCR, MUC13, KDM3A, POLK, CLDN18, INO80C, KCNJ15, SENP6, SPINK5, LUM, IQCF5, HPGDS, SMC5, DNAAF4, OR2M4,
TM7SF3, EXOC4, PPM1A, CPSF4, ARMC8, TAS2R60, CHGB, TMEM106B, APOBEC3A_B, TARBP2
